Organism: Homo sapiens
Source: Enrichr library BioPlanet 2019
Set type: genes taking part in a curated pathway
Resource: https://tripod.nih.gov/bioplanet/

Genes (77):
CAPN14, CAPN7, MZB1, NLRP1, SPTAN1, XIAP, DNASE1, CAPNS2, MAPK8, LAMTOR5, BIRC5, HSPA14, CAPN1, IKBKB, BIRC7, ROCK1, CAPNS1, MAPK1, CASP6, TRAF2, CAPN12, GSPT2, CASP9, CAPN6, RB1,
CAD, APAF1, TAB1, PTMA, STRADB, CHEK1, HSPA4, XAF1, CAPN3, APIP, CAPN10, KRT19, ACHE, BIRC3, NDUFS1, HSPE1, GAS2, PTK2, NAIP, CAPN11, CASP7, DIABLO, AIP, RNF41, HSPA13,
CAPN9, SEPTIN4, PARP1, CAPN5, HSPB1, ACIN1, CAPN13, ANP32A, MAP3K7, CAPN2, HSPA2, UACA, PAK2, CASP3, BIRC2, GSN, CYCS, HSP90AA1, BIRC6, HSPA1A, CYC1, DFFA, BCL10, COMMD1, HSPD1,
HSPA1B, CAPN8

Set: Mitochondrial pathway of apoptosis: caspases
